modulation by host of viral RNA-binding transcription factor activity (GO:1990969)
Mus musculus, miEAA, GO Annotations indirect mature

microRNAs (9):
- mmu-miR-1195
- mmu-miR-24-3p
- mmu-miR-3089-5p
- mmu-miR-340-5p
- mmu-miR-451a
- mmu-miR-665-3p
- mmu-miR-694
- mmu-miR-706
- mmu-miR-758-3p
